extracellular matrix organization
Rattus norvegicus, Gene Ontology annotations

A process that is carried out at the cellular level which results in the assembly, arrangement of constituent parts, or disassembly of an extracellular matrix.

Identifier: GO:0030198
Synonyms: extracellular matrix organisation
Parent terms: is a extracellular structure organization; is a external encapsulating structure organization
Child terms with annotated genes: extracellular matrix disassembly (24); collagen fibril organization (64); glomerular basement membrane development (12); extracellular matrix constituent secretion (6); basement membrane organization (39); extracellular matrix assembly (37); biofilm matrix organization (1); gene expression involved in extracellular matrix organization (3)
Aspect: biological process
Evidence codes: IBA biological aspect of ancestor; IEA electronic annotation; IMP mutant phenotype; ISO sequence orthology; ISS sequence or structural similarity

Genes annotated directly (13):
- App (amyloid beta precursor protein): acts upstream of or within, ISO | involved in, ISS
- Adamtsl2 (ADAMTS-like 2): acts upstream of or within, ISO | involved in, IEA; IBA
- Adamts20 (ADAM metallopeptidase with thrombospondin type 1 motif, 20): acts upstream of or within, ISO | involved in, IEA; IBA
- Col3a1 (collagen type III alpha 1 chain): involved in, ISO
- Tgm2 (transglutaminase 2): involved in, ISO
- Matn3 (matrilin 3): involved in, IEA; ISO
- Fn1 (fibronectin 1): involved in, IMP PMID:12388756
- Dmp1 (dentin matrix acidic phosphoprotein 1): acts upstream of or within, ISO | involved in, IEA; IBA
- Ibsp (integrin-binding sialoprotein): acts upstream of or within, ISO | involved in, ISS; IBA
- Slc39a8 (solute carrier family 39 member 8): acts upstream of, ISS; ISO
- Thsd4 (thrombospondin type 1 domain containing 4): involved in, IBA; IEA
- Pxdn (peroxidasin): involved in, IEA; ISO
- Nf1 (neurofibromin 1): acts upstream of or within, ISO | involved in, ISS

Genes annotated directly: acts upstream of or within, ISO (70):
- Foxf2 (forkhead box F2)
- Emilin1 (elastin microfibril interfacer 1)
- Gfap (glial fibrillary acidic protein)
- Tnf (tumor necrosis factor)
- Ero1a (endoplasmic reticulum oxidoreductase 1 alpha)
- Ndnf (neuron-derived neurotrophic factor)
- Nr2e1 (nuclear receptor subfamily 2, group E, member 1)
- Atxn1l (ataxin 1 like)
- Aplp2 (amyloid beta precursor like protein 2)
- Tnfrsf11b (TNF receptor superfamily member 11B)
- C20h6orf15 (similar to human chromosome 6 open reading frame 15)
- Pdgfra (platelet derived growth factor receptor alpha)
- Wnt3a (Wnt family member 3A)
- Hsd17b12 (hydroxysteroid (17-beta) dehydrogenase 12)
- Impg2 (interphotoreceptor matrix proteoglycan 2)
- Vtn (vitronectin)
- Wdr72 (WD repeat domain 72)
- Serac1 (serine active site containing 1)
- Egflam (EGF-like, fibronectin type III and laminin G domains)
- Smarca4 (SWI/SNF related BAF chromatin remodeling complex subunit ATPase 4)
- Bcl3 (BCL3, transcription coactivator)
- Ptk2 (protein tyrosine kinase 2)
- Sox9 (SRY-box transcription factor 9)
- Nphp3 (nephrocystin 3)
- Idua (alpha-L-iduronidase)
- Rxfp1 (relaxin family peptide receptor 1)
- Ercc2 (ERCC excision repair 2, TFIIH core complex helicase subunit)
- Col4a6 (collagen type IV alpha 6 chain)
- Agt (angiotensinogen)
- Ccn1 (cellular communication network factor 1)
- Fkrp (fukutin related protein)
- Elf3 (E74 like ETS transcription factor 3)
- Dnajb6 (DnaJ heat shock protein family (Hsp40) member B6)
- Olfml2b (olfactomedin-like 2B)
- Myf5 (myogenic factor 5)
- Serpinb5 (serpin family B member 5)
- Atp7a (ATPase copper transporting alpha)
- Lgals3 (galectin 3)
- Hspg2 (heparan sulfate proteoglycan 2)
- Foxf1 (forkhead box F1)
- Olfml2a (olfactomedin-like 2A)
- Spock2 (SPARC/osteonectin, cwcv and kazal like domains proteoglycan 2)
- Tgfb2 (transforming growth factor, beta 2)
- Apbb1 (amyloid beta precursor protein binding family B member 1)
- Csgalnact1 (chondroitin sulfate N-acetylgalactosaminyltransferase 1)
- Reck (reversion-inducing-cysteine-rich protein with kazal motifs)
- Aplp1 (amyloid beta precursor like protein 1)
- Fbln5 (fibulin 5)
- Vwa1 (von Willebrand factor A domain containing 1)
- Tnr (tenascin R)
- Adamdec1 (ADAM-like, decysin 1)
- Kazald1 (Kazal-type serine peptidase inhibitor domain 1)
- Crispld2 (cysteine-rich secretory protein LCCL domain containing 2)
- Nox1 (NADPH oxidase 1)
- Pomt1 (protein-O-mannosyltransferase 1)
- B4galt1 (beta-1,4-galactosyltransferase 1)
- Vhl (von Hippel-Lindau tumor suppressor)
- Nid1 (nidogen 1)
- Col19a1 (collagen type XIX alpha 1 chain)
- Impg1 (interphotoreceptor matrix proteoglycan 1)
- Ptx3 (pentraxin 3)
- Tnxb (tenascin XB)
- Ero1b (endoplasmic reticulum oxidoreductase 1 beta)
- Itga8 (integrin subunit alpha 8)
- Mpzl3 (myelin protein zero-like 3)
- Nfkb2 (nuclear factor kappa B subunit 2)
- Apbb2 (amyloid beta precursor protein binding family B member 2)
- Itih1 (inter-alpha trypsin inhibitor, heavy chain 1)
- Prdx4 (peroxiredoxin 4)
- Eln (elastin)

Genes annotated directly: acts upstream of or within, ISO | involved in, IEA (4):
Egfl6, Fbln1, Npnt, Smoc1

Genes annotated directly: acts upstream of or within, ISO | involved in, IBA (10):
Ccdc80, Col18a1, Col27a1, Ecm2, Gfod2, Hpse2, Mia, Mmp9, Spint1, Vit

Genes annotated directly: involved in, IEA (5):
- Adamts17 (ADAM metallopeptidase with thrombospondin type 1 motif, 17)
- Adamtsl1 (ADAMTS-like 1)
- Adamtsl3 (ADAMTS-like 3)
- Adamtsl5 (ADAMTS-like 5)
- Papln (papilin, proteoglycan-like sulfated glycoprotein)

Genes annotated directly: acts upstream of or within, ISO | involved in, IBA; IEA (5):
- Tgfbi (transforming growth factor, beta induced)
- Mmp11 (matrix metallopeptidase 11)
- Postn (periostin)
- Smoc2 (SPARC related modular calcium binding 2)
- Adamtsl4 (ADAMTS-like 4)

Genes annotated directly: involved in, IBA (39):
- Col10a1 (collagen type X alpha 1 chain)
- Col12a1 (collagen type XII alpha 1 chain)
- Col14a1 (collagen type XIV alpha 1 chain)
- Col15a1 (collagen type XV alpha 1 chain)
- Col22a1 (collagen type XXII alpha 1 chain)
- Col23a1 (collagen type XXIII alpha 1 chain)
- Col4a1 (collagen type IV alpha 1 chain)
- Col4a2 (collagen type IV alpha 2 chain)
- Col6a1 (collagen type VI alpha 1 chain)
- Col6a5 (collagen type VI alpha 5 chain)
- Col6a6 (collagen type VI alpha 6 chain)
- Col7a1 (collagen type VII alpha 1 chain)
- Col8a1 (collagen type VIII alpha 1 chain)
- Col9a2 (collagen type IX alpha 2 chain)
- Col9a3 (collagen type IX alpha 3 chain)
- Colq (collagen like tail subunit of asymmetric acetylcholinesterase)
- Mansc4 (MANSC domain containing 4)
- Marco (macrophage receptor with collagenous structure)
- Mmp10 (matrix metallopeptidase 10)
- Mmp12 (matrix metallopeptidase 12)
- Mmp13 (matrix metallopeptidase 13)
- Mmp14 (matrix metallopeptidase 14)
- Mmp15 (matrix metallopeptidase 15)
- Mmp16 (matrix metallopeptidase 16)
- Mmp17 (matrix metallopeptidase 17)
- Mmp1b (matrix metallopeptidase 1b (interstitial collagenase))
- Mmp2 (matrix metallopeptidase 2)
- Mmp20 (matrix metallopeptidase 20)
- Mmp21 (matrix metallopeptidase 21)
- Mmp23 (matrix metallopeptidase 23)
- Mmp24 (matrix metallopeptidase 24)
- Mmp25 (matrix metallopeptidase 25)
- Mmp27 (matrix metallopeptidase 27)
- Mmp28 (matrix metallopeptidase 28)
- Mmp3 (matrix metallopeptidase 3)
- Mmp7 (matrix metallopeptidase 7)
- Mmp8 (matrix metallopeptidase 8)
- Otol1 (otolin 1)
- Vwf (von Willebrand factor)

Genes annotated directly: involved in, IEA; IBA (17):
- Adamts1 (ADAM metallopeptidase with thrombospondin type 1 motif, 1)
- Adamts10 (ADAM metallopeptidase with thrombospondin type 1 motif, 10)
- Adamts12 (ADAM metallopeptidase with thrombospondin type 1 motif, 12)
- Adamts13 (ADAM metallopeptidase with thrombospondin type 1 motif, 13)
- Adamts14 (ADAM metallopeptidase with thrombospondin type 1 motif, 14)
- Adamts15 (ADAM metallopeptidase with thrombospondin type 1 motif, 15)
- Adamts16 (ADAM metallopeptidase with thrombospondin type 1 motif, 16)
- Adamts18 (ADAM metallopeptidase with thrombospondin type 1 motif, 18)
- Adamts19 (ADAM metallopeptidase with thrombospondin type 1 motif, 19)
- Adamts2 (ADAM metallopeptidase with thrombospondin type 1 motif, 2)
- Adamts3 (ADAM metallopeptidase with thrombospondin type 1, motif 3)
- Adamts4 (ADAM metallopeptidase with thrombospondin type 1 motif, 4)
- Adamts5 (ADAM metallopeptidase with thrombospondin type 1 motif, 5)
- Adamts6 (ADAM metallopeptidase with thrombospondin type 1 motif, 6)
- Adamts7 (ADAM metallopeptidase with thrombospondin type 1 motif, 7)
- Adamts8 (ADAM metallopeptidase with thrombospondin type 1 motif, 8)
- Adamts9 (ADAM metallopeptidase with thrombospondin type 1 motif, 9)

Further genes annotated to more specific terms (120):
- Acan (aggrecan)
- Antxr2 (ANTXR cell adhesion molecule 2)
- Anxa2 (annexin A2)
- Cav1 (caveolin 1)
- Cav2 (caveolin 2)
- Ccn2 (cellular communication network factor 2)
- Clasp1 (cytoplasmic linker associated protein 1)
- Clasp2 (cytoplasmic linker associated protein 2)
- Cma1 (chymase 1)
- Col11a1 (collagen type XI alpha 1 chain)
- Col11a2 (collagen type XI alpha 2 chain)
- Col1a1 (collagen type I alpha 1 chain)
- Col1a2 (collagen type I alpha 2 chain)
- Col28a1 (collagen type XXVIII alpha 1 chain)
- Col2a1 (collagen type II alpha 1 chain)
- Col4a3 (collagen type IV alpha 3 chain)
- Col4a4 (collagen type IV alpha 4 chain)
- Col5a1 (collagen type V alpha 1 chain)
- Col5a2 (collagen type V alpha 2 chain)
- Col5a3 (collagen type V alpha 3 chain)
- Comp (cartilage oligomeric matrix protein)
- Creb3l1 (cAMP responsive element binding protein 3-like 1)
- Crtap (cartilage associated protein)
- Ctsg (cathepsin G)
- Ctss (cathepsin S)
- Cyp1b1 (cytochrome P450, family 1, subfamily b, polypeptide 1)
- Dag1 (dystroglycan 1)
- Ddr2 (discoidin domain receptor tyrosine kinase 2)
- Dpt (dermatopontin)
- Dspp (dentin sialophosphoprotein)
- Efemp2 (EGF-like fibulin extracellular matrix protein 2)
- Emid1 (EMI domain containing 1)
- Eng (endoglin)
- Exoc8 (exocyst complex component 8)
- Ext1 (exostosin glycosyltransferase 1)
- Fbn1 (fibrillin 1)
- Fermt1 (FERM domain containing kindlin 1)
- Fkbp10 (FKBP prolyl isomerase 10)
- Fktn (fukutin)
- Flot1 (flotillin 1)
- Flrt2 (fibronectin leucine rich transmembrane protein 2)
- Foxc1 (forkhead box C1)
- Foxc2 (forkhead box C2)
- Fshr (follicle stimulating hormone receptor)
- Gas2 (growth arrest-specific 2)
- Gas6 (growth arrest specific 6)
- Gpm6b (glycoprotein m6b)
- Grem1 (gremlin 1, DAN family BMP antagonist)
- Hapln2 (hyaluronan and proteoglycan link protein 2)
- Has1 (hyaluronan synthase 1)
- Has2 (hyaluronan synthase 2)
- Has3 (hyaluronan synthase 3)
- Hmcn1 (hemicentin 1)
- Hpn (hepsin)
- Hs3st3a1 (heparan sulfate-glucosamine 3-sulfotransferase 3A1)
- Hs3st3b1 (heparan sulfate-glucosamine 3-sulfotransferase 3B1)
- Ihh (Indian hedgehog signaling molecule)
- Itgb1 (integrin subunit beta 1)
- Kif9 (kinesin family member 9)
- Klk4 (kallikrein-related peptidase 4)
- Klk5 (kallikrein related-peptidase 5)
- Lamb1 (laminin subunit beta 1)
- Lamb2 (laminin subunit beta 2)
- Lamb3 (laminin subunit beta 3)
- Lamc1 (laminin subunit gamma 1)
- Large1 (LARGE xylosyl- and glucuronyltransferase 1)
- Lmx1b (LIM homeobox transcription factor 1 beta)
- Lox (lysyl oxidase)
- Loxl2 (lysyl oxidase-like 2)
- Loxl4 (lysyl oxidase-like 4)
- Ltbp4 (latent transforming growth factor beta binding protein 4)
- Megf9 (multiple EGF-like-domains 9)
- Mfap4 (microfibril associated protein 4)
- Mia3 (MIA SH3 domain ER export factor 3)
- Mkx (mohawk homeobox)
- Mpv17 (mitochondrial inner membrane protein MPV17)
- Myh11 (myosin heavy chain 11)
- Myo1e (myosin IE)
- Noxo1 (NADPH oxidase organizer 1)
- Ntn4 (netrin 4)
- Optc (opticin)
- P3h1 (prolyl 3-hydroxylase 1)
- P3h4 (prolyl 3-hydroxylase family member 4)
- P4ha1 (prolyl 4-hydroxylase subunit alpha 1)
- Pbxip1 (PBX homeobox interacting protein 1)
- Phldb1 (pleckstrin homology-like domain, family B, member 1)
- Phldb2 (pleckstrin homology-like domain, family B, member 2)
- Plg (plasminogen)
- Plod1 (procollagen-lysine, 2-oxoglutarate 5-dioxygenase 1)
- Plod2 (procollagen lysine, 2-oxoglutarate 5-dioxygenase 2)
- Plod3 (procollagen-lysine, 2-oxoglutarate 5-dioxygenase 3)
- Pmp22 (peripheral myelin protein 22)
- Pomgnt1 (protein O-linked mannose N-acetylglucosaminyltransferase 1 (beta 1,2-))
- Pomt2 (protein-O-mannosyltransferase 2)
- Prickle1 (prickle planar cell polarity protein 1)
- Qsox1 (quiescin sulfhydryl oxidase 1)
- Qsox2 (quiescin sulfhydryl oxidase 2)
- Ramp2 (receptor activity modifying protein 2)
- Ric8a (RIC8 guanine nucleotide exchange factor A)
- Scara3 (scavenger receptor class A, member 3)
- Scx (scleraxis bHLH transcription factor)
- Selenon (selenoprotein N)
- Serpinf2 (serpin family F member 2)
- Serpinh1 (serpin family H member 1)
- Sfrp2 (secreted frizzled-related protein 2)
- Sh3pxd2b (SH3 and PX domains 2B)
- Smpd3 (sphingomyelin phosphodiesterase 3)
- Spint2 (serine peptidase inhibitor, Kunitz type, 2)
- Sulf1 (sulfatase 1)
- Sulf2 (sulfatase 2)
- Tfap2a (transcription factor AP-2 alpha)
- Tgfb1 (transforming growth factor, beta 1)
- Tgfbr1 (transforming growth factor, beta receptor 1)
- Tmem38b (transmembrane protein 38B)
- Tpsab1 (tryptase alpha/beta 1)
- Vipas39 (VPS33B interacting protein, apical-basolateral polarity regulator, spe-39 homolog)
- Vps33b (VPS33B, late endosome and lysosome associated)
- Washc1 (WASH complex subunit 1)
- Wt1 (WT1 transcription factor)
- Zfp469 (zinc finger protein 469)
